Bacterial GTP-binding protein YihA (Bact engB)
Therapeutic Target Database, literature-reported target

Gene: Bact engB
Synonyms: engB; Probable GTP-binding protein engB
Function: Necessary for normal cell division and for the maintenance of normal septation. Depletion of this protein leads to a severe reduction in growth rate and to extensive filamentation, with a block beyond the stage of segregation. Essential for bacteria survivial.

Drugs by highest clinical status
Investigative: Guanosine-5'-Triphosphate (inhibitor); Guanosine-5'-Diphosphate (inhibitor)
